Organism: Homo sapiens
Source: ChEA3 tissue library, prostate
Content: genes co-expressed with the factor in samples of this tissue

Co-expressed genes (299):
ZNF134 MED13 HIVEP2 FNIP1 CPEB4 AFF4 HIVEP1 ZSWIM6 ZBTB34 FBXO30 GNA13 BIRC3 ARRDC3 ZFP28 CYLD NRIP1 PDZD8 GAREM1 KDM7A BACH1 NAMPT AP1G1 OTUD4 NIPBL ELF1
ZXDB OCLN TAB2 EXPH5 REST KPNA4 PLAGL2 SLK SLC41A2 TP53BP2 NR1D2 C3orf52 SLFN5 RNF111 RAB22A CRY1 ICE1 SYNJ1 CCDC6 SIRT1 XRN1 ZBTB5 SCAF8 SRFBP1 CREB5
CHD1 USP37 DYRK1A NCOA7 WAPL PPTC7 PSME4 SEC24A RCOR1 NFKB1 CNOT4 NCOA3 SMC5 NFIL3 MTUS1 SESTD1 NFAT5 CEACAM1 DICER1 SHOC2 KLHL15 ANKRD36C FRS2 APC MAPK6P3
DSC2 EPC2 SERTAD2 LATS1 MYO5B MTRNR2L6 RESF1 ZNF217 VEZF1 ITGA2 MED14 ARHGAP42 SEC24B MAP3K2 PRKCI RYBP MAP2K4 RAET1L MAST4 TMF1 SERINC1 CAB39 BACH2 ZXDA PELI2
USP53 GK MORC3 PHLPP2 RFX7 AGO2 ARHGAP21 ZC3H12C PRR14L GCLM RPL7P25 RNF38 FHIP1A ZBTB43 C21orf91 SOCS6 KLF3 ZNF654 RAPGEF2 TNFRSF21 LMO7 ADAD1P2 SETX GALNT4 LHFPL2
ITCH IL6ST PRDM4 RP11-640B6.1 ARHGEF12 MTRNR2L8 PIK3C2A CDC37L1 AHR CTNND1 HMOX1 RPL36AP33 RIOK3 USP47 TPM4 TLK2 SYF2P2 PDE10A IFNAR1 MAP3K1 SGMS2 LARP1B TCP11L2 JMY HOMER1
SP3 ZNF597 SCAF4 RAPGEF6 SYNJ2 ASCC3 DHX32 ARHGEF35 AIG1P1 ATXN7 IBTK IL7 RP11-1113L8.6 RNF169 ATP8B1 ASXL2 WASL PLEKHA8 ZNF41 THRB SLC9C1 UBE2H USP9X RPS6KB1 BRWD3
KLF10 LYSMD3 NXPE2 CRYBG3 RLIM IKZF5 MBP FEM1C AC016549.1 AC068491.3 FOXO3 RP11-689E3.2 ZMYM5 N4BP1 ARFGEF2 YES1 ALOXE3 FAAH2 RNMT PAK2 TEAD1 PPP4R4 RP11-247I13.6 MYO5C BLTP3B
OR2A7 ROCK2 PPP1R10 TAX1BP1 ZNF184 TMEM165 DGKH DST ATP13A3 KIF2A CTC-432M15.3 FHIP2A CCNK TGIF1 DUSP16 NUP50 MOSMO KIAA0232 ZNF805 SH3D19 TMEM41B JTBP1 DDX18 LIPM ZSCAN12P1
MPZL3 USP38 PITPNB VPS4B VCPIP1 CCNC UBE2D3 CNOT1 LCN2 WEE1 ARAP2 NCOA6 CLINT1 SIAH1 ITGB8 HELZ ARK2N ZNF507 ZNF28 ADAM10 ARL14 KRT12 KDM3A BRAF RSL24D1P8
TRIP11 PPP2R3A USP7 CNST RP2 ZNF800 ZNF407 BCL6 RP11-214K3.5 CHSY1 DSG2 STAM2 SMCO2 MYO1B BMS1P8 PAFAH1B1 SIX4 LYST ADAMTS9 MACC1 CCNYL1 RIMOC1 RP11-62J1.3 WRN RP11-624D20.1
GCSAM CCDC93 TIPARP EIF4G2 OR2A3P FAM13B TNFAIP3 TMEM170A NOP56P3 ADNP2 RAB21 PPIL4 ARCN1 ZNF81 TRIP12 WDR44 NFE2L2 TBC1D23 ETV6 NF1 VEZT CHIC1 PRKD3 TULP4

Transcription factor: ZBTB21 (zinc finger and BTB domain containing 21)
